Organism: Canis lupus familiaris
Source: Gene Ontology annotations
Aspect: biological process
Evidence codes: IEA electronic annotation

Genes annotated directly (1):
- ZMIZ1 (zinc finger MIZ-type containing 1): involved in, IEA

GO term: pyramidal neuron migration to cerebral cortex
The migration of a pyramidal neuron precursor from the ventricular zone to the correct layer of the cerebral cortex.
Identifier: GO:0021852
Parent terms: is a cerebral cortex radial glia-guided migration; is a radial glia-guided pyramidal neuron migration; part of pyramidal neuron development
